Organism: Homo sapiens
Source: Harmonizome dataset GeneRIF Biological Term Annotations
Set type: biological term
Association: gene-biological term associations from literature-supported statements describing functions of genes
Measurement: association by literature curation

Genes (269):
ACO2, ACTG1, ADH5, ADNP, ADNP2, ADORA2A, AK1, AKT1, ALDOC, AMD1, APEX2, APOD, APOE, APP, ARG2, ATCAY, ATP5F1A, ATP5PD, ATP6V0D1, ATP6V1A, ATRX, BASP1, BDNF, BMP7, BSN,
CACNA1C, CADM3, CAMK2A, CBL, CC2D1A, CCKBR, CCT3, CDC42EP3, CDK5, CDK5R1, CFL1, CHGA, CHP1, CHRM1, CHRNA5, CKB, CLU, CNP, CNR1, COMT, CPLX1, CPLX2, CRHR1, CRYM, CSNK2A1,
CTNND2, CXCL8, DAOA, DBH, DCDC2, DDR1, DEAF1, DES, DGCR8, DISC1, DLGAP2, DNAJC6, DNM1, DPYSL2, DRD1, DRD2, DRD3, DRD4, DROSHA, DTNBP1, EFHD2, EGF, EGFR, EGR3, EPB41L1,
EPB41L3, ERBB3, ERBB4, ERMN, ESR1, FADS2, FARSA, FEZ1, FGFR2, FMR1, FOSB, FUBP1, FYN, GABBR2, GABRA1, GABRA2, GABRA3, GABRA4, GABRA5, GABRA6, GABRB1, GABRB2, GABRB3, GABRD, GABRG2,
GAD1, GAD2, GAPDH, GFAP, GNB1, GOLM1, GRIA3, GRID1, GRIN2B, GRK2, GRK3, GRK5, GRK6, GRM2, GRM3, GSPT1, HINT1, HK1, HNRNPA0, HNRNPK, HNRNPU, HOMER1, HP1BP3, HRH3, HSP90AA1,
HSPA1A, HSPA5, HSPA8, HSPD1, HTR1A, HTR2A, HTR2C, HTR6, IL1B, IL1R1, IL6, INA, KALRN, KIAA0513, KIF21A, KIR3DL2, KLF11, KMT2A, KYAT3, L1CAM, LANCL2, LMNB2, LSAMP, MAOA, MAP1A,
MAP2, MAP6, MARK1, MBP, MDH1, MDK, MIR17, MIR30A, MMP9, MOG, MT-ND1, MTHFR, MTOR, MYL12B, MYO1D, NCAM1, NCS1, NDUFV2, NEFL, NF1, NHERF1, NONO, NOS1, NOTCH1, NOTCH2,
NOTCH3, NOTCH4, NR3C1, NRG1, NRG3, NSFL1C, NTRK2, NTRK3, NUCKS1, OAZ1, OAZ2, OPA1, OPRM1, PAK1, PCMT1, PDYN, PEBP1, PFKM, PGD, PGK1, PKP4, PLCB1, PLEC, PPP1R1B, PPP1R9B,
PPT1, PRDX2, PRDX6, PRKACA, PRKACB, PRKAR1A, PRKCB, PRKCE, PRKCG, PTPN5, PURA, PVALB, RAPGEF1, RELN, RGS10, RGS4, RLBP1, RTN4, S100B, SEPTIN4, SERPINA3, SH3GL2, SIGMAR1, SIRPA, SIRPB1,
SLC12A1, SLC12A2, SLC12A5, SLC17A6, SLC17A7, SLC1A2, SLC1A3, SLC25A12, SLC32A1, SLC6A3, SLC6A4, SMARCA2, SNAP25, SNCA, SOD1, SORBS1, SRSF6, SRSF7, STRN, STUB1, STXBP1, SYPL1, TACR1, TBCB, TF,
TH, TKT, TMEM18, TPH2, TPPP3, TRIM3, TRPC3, TTC9C, TUBB2B, TUBB4B, UBE2N, UQCRC1, VAPB, VCP, VEGFA, VGF, VIM, WDR1, ZNF804A

Gene set: prefrontal
